Disease: microcephaly, short stature, and impaired glucose metabolism 1
Species: Homo sapiens
Database: GenCC gene-disease validity submissions
Identifier: MONDO:0000208

Genes (1):
- TRMT10A (tRNA methyltransferase 10A): moderate (autosomal recessive, Ambry Genetics); strong (autosomal recessive, Genomics England PanelApp); strong (autosomal recessive, Labcorp Genetics (formerly Invitae)) PMID:24204302 PMID:25053765; definitive (autosomal recessive, G2P) PMID:24204302 PMID:25053765; 1 more
